# hsa-miR-4666-3p

Organism: Homo sapiens
Source: Harmonizome dataset TargetScan Predicted Conserved microRNA Targets
Set type: microRNA
Association: target gene-microRNA associations predicted using conserved miRNA seed sequences
Measurement: association by computational motif search

Genes (1049):
SLC18A2, CEP120, FANCM, BASP1, PATL1, DOCK11, HIPK2, STXBP5L, DDX60, DENND4A, CUX2, CDC14B, GALNT7, MSRB3, PSD2, SPTB, C8orf44-SGK3, CDR2, SGK3, HMGCR, ESRRG, MMS22L, FA2H, EIF4A2, PIK3C3,
KCNG3, FLT3LG, SYVN1, TCF20, HS6ST2, EWSR1, PTAR1, GABRB3, FBXO38, FEZF1, HHIP, IREB2, IRF2BP2, TRAF3, KANSL2, PIKFYVE, BRF2, FOXJ3, TPM1, KCNJ3, ZBTB44, PSD3, LDHAL6A, POLR2K, HCN4,
PODXL, LRRCC1, SOCS6, ARMC10, ITGA2, DAGLA, NCOA2, EEA1, NAA25, ASAP2, HTR2A, FOXO1, ZC3H4, C4orf33, TSNAX, CHD1, CDC73, DIMT1, CA2, KIAA0408, KMT2C, CCBE1, TAOK1, SZRD1, UTP20,
LRRC8C, ID1, ZMYM3, SEMA4D, CLDN18, N4BP2L2, RICTOR, ZFPM2, BMAL1, AHDC1, FZD7, CSPP1, MNX1, SSH1, PLXNA4, BDNF, SP2, CLCN6, PRDM12, SLC2A13, SEMA5A, MN1, SLC26A4, NAB1, MBNL1,
SGK1, C2orf69, CYFIP1, ZNF652, SOS2, HNRNPA1, NLGN1, DBR1, RRM2, IER5L, WDFY3, SLITRK3, MSANTD2, SGIP1, LONRF2, TOB1, CCDC140, HOMER1, SMOC1, TLE4, DMTF1, AASS, IFNGR2, GBP5, PHACTR4,
PTCH1, USP36, TUT4, AEBP2, KDM7A, OPRK1, AK4, RAD21, TTC33, IFT54, RHEB, DENND6A, BAHD1, ZDHHC15, AP1B1, HAT1, USP6, BMPR1B, RFFL, AHR, RFX1, RABGAP1, CMTM4, ARFGEF3, PAFAH1B1,
ETS1, SHMT2, PURB, MAP4K3, ARID5B, PRDM2, LMO3, NF1, RAB10, DACH1, AKAP12, GOSR1, PTGFRN, HOXC8, GSE1, HIVEP1, DPY19L3, TMEM170B, F3, ABI2, MYCBP2, ABCC5, PCLO, DPY19L1, PDCD6IP,
TCEAL9, AFAP1L2, ABTB2, DKK3, UTP3, PPP6R3, FLT1, FGF9, FNDC3A, LCOR, CACNA1C, ATG14, TM4SF1, GRHL1, PLPPR5, KAT6B, ZNF304, FAM76B, ZNF384, SLC38A1, RNF115, DMD, ATL1, FLNB, SDC2,
TENM1, WWC1, LCORL, AFAP1, ARAP2, ARMC8, NEDD4, CHP1, RFX7, MECOM, ETS2, CLASP2, RBFOX2, FNDC3B, NT5C2, EDEM3, FOXA1, ADM, NECAB1, SRSF1, PI4K2B, OPCML, RALGAPB, OPA1, MEIS1,
KLF2, MACO1, WDR76, CDH8, SMG1, VPS37A, SETD1B, TCEAL7, TSHZ3, TAOK3, WTAP, SERP1, AKAP9, ZZZ3, CXCL12, ING3, MORF4L2, DMXL1, CCDC126, ID4, PTCHD1, SLC35A1, RLF, MCL1, GOLM2,
ARHGAP20, TNRC6A, NR2E1, NPAS2, MAP2K1, MYO1E, SIRT5, NT5DC3, USP25, MEX3D, MEX3B, ENY2, GPATCH8, GCA, FAT3, BAHCC1, BCLAF3, CLIC4, PCF11, XIAP, RNF138, HYCC1, AMD1, MYEF2, RAB31,
NSMCE4A, HSPA4L, NAA50, SORCS3, RAB5C, KIF3A, NAALADL2, COPS7A, QSER1, COL5A2, TMEM184B, ENSA, YY1, TNC, BAZ1B, SRSF5, RB1CC1, SEPTIN11, CLVS1, BCL11A, BTG2, ITCH, EPHA7, HNRNPR, IGF1,
UBE2G1, TRAPPC10, HSF1, CCNY, UBASH3B, DMXL2, PPM1A, DDX3X, SHANK2, TMEM185B, ATXN1L, PIK3C2A, ELMOD1, ZFAND3, EVI5, TNFSF15, TNRC6B, RC3H1, SNX27, STIMATE, MINDY2, SRGAP2, AHCYL2, SYT1, ANKS1B,
NFYB, IFNW1, RAB22A, CNKSR3, EREG, TAF2, PUM2, DIDO1, FAF2, SHE, TGFBR1, YES1, WDR37, CUL5, GLS, RUNX2, FOXK1, PAPOLG, SFRP2, ZC3H6, PHC3, APBA1, LRATD2, PIK3R1, DLL4,
CPSF7, ALCAM, SULT4A1, CREB3L1, ELOVL2, BEND3, LHX9, FERMT2, HACE1, UTS2B, NIPBL, RAP1GAP2, PIK3C2B, TERF1, WNK1, PPARGC1A, SPOPL, SLC6A1, GAS1, CUL2, ARID4B, BMPR2, ZNF521, TAF4, RNF149,
RAB2A, CRPPA, KHSRP, ARHGAP35, GPR4, INSIG2, TCERG1L, SPRY2, SMPD3, CAMSAP1, ACVR1, HOOK3, HBP1, RASGEF1A, ACVR2B, UBR1, RCN2, EPS8, KTN1, OSBPL9, ZFY, PABPC1L2B, PABPC1L2A, BCL11B, RAB33A,
CNR1, HERC2, UBAP2L, RBX1, KLHL29, ARHGAP36, PKP4, ARHGEF7, SIX3, TMEM183A, MAGI1, CRACD, LIN7C, USF3, VCL, NEUROG2, SFMBT2, EXO1, TVP23C, CNTN5, ATRN, TEAD1, GDAP2, AP2B1, ATAD5,
IMPACT, RPRD1B, MED6, EPHB4, BTF3L4, CHD2, FAXC, DNALI1, MARCHF6, ZBTB49, CREBL2, HMGXB4, SOX9, TLE1, FAR1, OXR1, BAZ2B, HSDL2, TBC1D8, SETBP1, ARHGAP44, RAPGEF5, KLF5, DLL1, KCTD9,
TMEM39A, CNNM4, MMAB, TAF4B, ZFYVE21, ST6GAL2, CASP8AP2, HEATR5A, THAP12, RNF19A, USP33, PIAS1, WNT5B, TET3, PARD6B, PPP1R10, IER5, CPNE2, SPOCK2, FNBP4, RSRP1, RGMB, CWC22, CCNA2, NRP2,
KLF4, LYSMD3, EIF4E3, FZD3, MAFG, SMO, GPR158, FGD4, EIF4A1, RUNX1, BDP1, IGF1R, FAM107B, EFNB1, CALM2, HES1, CRISPLD1, EMP2, UBFD1, COL12A1, STRN, SENP5, BHLHE40, CEP20, VEZF1,
ARHGEF3, CLDN1, BICD2, CNOT6, PAN3, UBN1, CPEB4, SEZ6L, SLC23A2, AP3M1, NSD1, UNC119B, FNIP1, CD8A, XPO1, NPR3, TMEM184C, RBM5, FAM43A, CTU2, BNC2, SATB1, SUN1, GSK3B, DCAF12,
WAC, YME1L1, GNPNAT1, NKTR, ZBTB39, SYNGR3, TGFB3, HECTD1, LMO4, CFTR, SAMD12, KIF5C, MTF1, LTN1, DCAF7, DCLK3, TFAP2B, ACBD5, RPRD1A, IRS2, ZNF236, ZNF507, SEPTIN9, ELOVL7, COL1A2,
NASP, REV3L, TMEM259, ARIH1, TRAF4, IKZF4, FMNL2, ECT2, CRTC3, KLF12, RRAGD, TRIM63, KIN, HOXC6, ICE1, ARHGEF33, ELOA, HSPA4, ZMYM6, GTF2I, BNC1, MARK1, HSPA13, PLAG1, C11orf58,
FRMD4A, ADGRL2, SLC4A4, LRP6, DSP, EBF3, CEP76, ZNF532, GREM2, PFKFB3, UBE2H, WASF3, KDM6A, ZNF503, STK40, MYT1L, PTPRE, GIN1, GREB1, LIN9, USP7, JUP, SS18L1, STK3, ADAMTSL3,
CDC42, PPIL4, MEIS2, DCC, MAP2K7, PBX3, KCNE4, TNS1, FSCN1, MYCBP, TSPAN6, OTUD3, NFASC, ITGA6, LRRC4, CASD1, DNAJC19, SREK1IP1, HMGB1, SNAI1, MAP3K2, NR4A2, PPP1R2, SGTB, TNS3,
ENAH, MLLT10, VIRMA, CD44, LZTS2, NDEL1, NOTCH3, SPAST, DLX2, ANP32A, ITM2C, CCAR2, ITGBL1, PTBP3, ZNF292, PDE10A, CORO2A, SBF2, MED14, RNF216, RBM12, ZBTB18, CREBRF, ANO1, RAB6B,
ERF, KIAA1217, GRB10, COMMD3-BMI1, B3GNT2, CRIM1, DCUN1D4, EFNA5, JAG2, GRHL3, BMI1, HIVEP2, SETX, SPRY1, NUFIP2, XPR1, MICOS10, NR3C1, ELF2, INO80D, PPP1R21, KPNA3, HMGB2, MAP3K1, CILK1,
ABI3BP, IRS1, EPB41L1, NCOA3, PCDH19, SEMA6D, PI15, PRRC2C, FZD1, GRIP2, IQSEC2, MAFB, CHTF8, NKX2-8, SCAF8, NR2C2, CTNNB1, GOLGA1, ITFG1, BTBD7, BTBD1, KCTD12, NCOA1, FBXO45, ZNF148,
HNRNPD, TMEM68, EFNB2, TLK1, PPP4R3B, ARK2C, DCBLD2, PLEKHA6, SIRPA, TCF3, INTS6, PID1, PLCXD3, SYF2, GULP1, USP34, NFAT5, PTP4A1, PRR12, TLCD4, VCPIP1, ZBTB22, PHACTR2, PCSK2, ZMIZ1,
NSUN4, MARCKS, FAM117A, BICRAL, CSMD1, SPRY4, MAP9, JAG1, PTMS, PPM1D, HDAC4, MYCN, ST18, LGR4, HECTD4, PPARGC1B, CUL1, C2CD2, DUSP7, ADGRG2, ARX, ARL1, KRAS, PNRC1, LBR,
GFRA1, LRRTM4, ATP13A3, SDR16C5, DPH6, OTX2, CORO1C, RAP2C, POU4F1, APPL1, UBR7, PPP1R3F, PBX1, OLFM3, TBL1XR1, SYT11, EVI2A, DENND2B, INPP4A, EGR3, TMED7, ULK2, NUP160, DEK, NHS,
AGPAT3, ERP44, SNX9, SOX6, FAM168A, MLLT6, ARL5B, GAS7, PHOX2B, LRRC1, TBC1D15, KIAA1549, PPP1R12A, KIF11, UTRN, SHISA2, NSD2, ANKRD50, EPB41L4B, NMT1, SMARCB1, SPTSSA, RAB21, PSIP1, NBEA,
GOLGA2, RAB11B, ARID2, COG2, PPP1R14C, EN1, ZFP36L2, SLCO4C1, STYX, APP, JPH3, R3HDM2, ELK4, SMARCAD1, ATP2B2, RMND5A, KCNQ3, CPEB3, SORBS1, AFF3, USP12, LRRC7, SRSF10, VAPA, CREM,
SLC34A2, WWTR1, NAMPT, HCFC2, CTDSPL2, MEAF6, ZC3H12A, CBL, SLC39A10, RNF2, MARCHF1, FRMD4B, CPEB2, AMMECR1, LIN28A, UBE2F, UBE2W, SNCA, PPP2R2C, ITGA3, ARHGAP29, FRS2, HIC1, TBC1D4, TASOR,
AKAP6, STK24, MYH9, ASXL2, KLF3, CDON, FGF7, ZIC1, COL11A1, XPO7, DPP6, GATAD1, CNBP, QTMAN, ETNK1, ERBB4, PDS5B, RIF1, NTN4, CAMTA1, ANK3, CDK12, GABRA4, KALRN, CCSER2,
YTHDC1, GAS2, OLA1, PDAP1, FOXO4, ARHGAP5, DLC1, CAB39, UBL3, AGFG1, USP24, STRN3, ANO4, APC, NDFIP1, ZBTB38, ARRDC3, RYBP, ARK2N, SLC6A8, MIER1, GIGYF2, TAFA5, ST6GALNAC3, SIPA1L2,
AFF4, NDFIP2, ZFAND5, GFPT1, SNX6, EML1, LSM14A, ADIPOR2, WDR26, BCAT1, BCL2, KLF6, STK38L, MALT1, FAM199X, SP8, QKI, RCOR1, ELAVL1, SMARCA5, AKNA, TRERF1, ATP6V0A2, KCNC1, IQSEC1,
PRPF40A, UBXN7, SEMA4F, DDX6, SLITRK4, NEXMIF, TNPO1, YPEL1, FBXO40, ZKSCAN1, SGMS1, NR2F2, ATP2A2, HMGN2, CELF2, N4BP2, SCAMP1, FOXN2, THRB, ANTXR1, FUT9, GATAD2B, CCDC71L, IKZF1, NRXN1,
CHL1, RCAN2, ARID1A, TIAL1, ATRX, ZNF518A, PPM1K, ZC3H12C, PRKAA1, MEF2C, SF3B3, GDF11, CREBBP, PPP3CA, BCL2L11, SPRED1, CTBP2, PRICKLE2, GAB1, FOXP2, KMT2A, SIK2, PPP1CB, IPMK, RORA,
TRPM7, WNT5A, MCF2L, ZRANB1, CCNT2, SPPL3, CXADR, LIN54, ST8SIA4, CREBZF, EFCAB14, ZFHX4, ZC3H12B, EBF1, TANC2, DDHD1, ITPRIPL2, CREB1, NUDT4, MTMR6, SPRY3, SLC35F1, SCAI, LRRC58, CUL3,
SORL1, DLGAP2, WWC2, RSBN1, TSHZ2, PGAP1, SLC1A2, NFIA, KCTD15, ZFX, ACVR1C, PRKCE, SKI, SP1, CNOT6L, MTCL3, EEIG1, ZNRF3, SMAD4, RRP15, UNC5C, CSNK1G1, GRIN3A, TCF4, ANKH,
PTGFR, CLSPN, EIF1AX, USP46, LARP4B, MKLN1, NR5A2, AFF1, SHROOM4, RHOQ, BPNT2, SLC6A17, HIC2, DSTYK, ATP11A, AAK1, KATNAL1, SOX11, NCAM1, SBNO1, RNF169, TENT4B, POU2F1, TMEM260

Link: http://www.targetscan.org/cgi-bin/targetscan/vert_70/targetscan.cgi?mirg=hsa-miR-4666-3p
